calmodulin-lysine N-methyltransferase activity
Homo sapiens, Gene Ontology annotations

Catalysis of the reaction: S-adenosyl-L-methionine + calmodulin L-lysine = S-adenosyl-L-homocysteine + calmodulin N6-methyl-L-lysine.

Identifier: GO:0018025
Parent terms: is a protein-lysine N-methyltransferase activity
Aspect: molecular function
Evidence codes: IBA biological aspect of ancestor; IEA electronic annotation; TAS traceable author statement

Genes annotated directly (1):
- CAMKMT (calmodulin-lysine N-methyltransferase): enables, TAS; IEA; IBA
